Gene list: Chronic Traumatic Encephalopathy
Species: Homo sapiens
Database: Harmonizome dataset DisGeNET Gene-Disease Associations
Link: https://www.disgenet.org/browser/0/1/0/C4082769
Set type: disease
Association: gene-disease associations curated from genetic association studies
Measurement: genetic association by data aggregation from genome-wide association and other genetic association studies

Genes (12):
- APOE (apolipoprotein E)
- CCL11 (C-C motif chemokine ligand 11)
- CSF2 (colony stimulating factor 2)
- LAMC2 (laminin subunit gamma 2)
- MAPT (microtubule associated protein tau)
- NEFL (neurofilament light chain)
- NOS3 (nitric oxide synthase 3)
- RPS27A (ribosomal protein S27a)
- TARDBP (TAR DNA binding protein)
- THBS1 (thrombospondin 1)
- TMEM106B (transmembrane protein 106B)
- UBC (ubiquitin C)
